Transcription factor: NKX2-6 (NK2 homeobox 6)
Species: Homo sapiens
Database: ChEA3 tissue library, urinary
Content: genes co-expressed with the factor in samples of this tissue

Co-expressed genes (300):
RP11-336N8.4, NPPB, GDF5, TERT, CDH13, OR12D2, UCN2, OR12D1, FAM163A, OR7E149P, HAPLN1, CXCL6, SAA1, ARSI, HNRNPMP2, MAMDC2, PAGE3, CD274, SAA2, KRTAP1-1, HSPE1P6, CTD-2182N23.1, RPL7P29, LAYN, RP11-844G16.1,
NDST1, RP11-9G10.1, TLL2, DGKI, KCTD4, SERPINA9, MYH9, RP11-167H9.1, RP5-824H1.1, PTP4A1P4, ADAMTS12, AC013399.3, OR5V1, LOXL1, PRPF19P1, RP11-502F1.2, AC062016.1, ACTN1, HNRNPA1P4, OR5M4P, SPANXN3, RP1-152L7.9, RP4-555N2.4, COL4A2, AC004074.4,
ADAMTS3, TGFB2, SYNC, FBN1, CTC-499B15.1, BMP1, ADAMTS14, RSPO4, GAS6, COL11A1, SPANXN4, CFAP58, IGDCC4, RP11-597K23.1, KCNMB3P1, PCDHGA3, P4HA2, MS4A12, GLIPR1, EDIL3, HPRT1P3, RXFP3, GMCL2, IGFL3, DKK3,
RP11-756G12.1, SURF6P1, OR2G1P, GLIPR2, BX842568.2, ATP5MGP2, MICAL2, POU2F2, CCIN, GNG5P3, IQCB2P, ZFYVE9P2, SMARCE1P3, NPFFR2, RP11-702C7.2, ITGA11, GREM1, KRTAP2-3, IGKV1D-27, RFLNA, IGKV2OR2-1, RP11-419M24.5, ADGRB2, LOXL2, NTM,
THAP12P4, PRADC1P1, AC009500.2, SFPQP1, OR2H4P, SLC7A14, MMP24, CTD-2258A20.3, TRAPPC2P2, RP3-481F12.1, PIGUP1, HHAT, IFFO2, AC108032.1, TBX10, SBK2, RUSC2, CIR1P1, CDHR1, AC136616.2, RP4-753D5.3, PSMD10P3, RP11-136G2.1, GFRA1, TAGLN,
DASS-23B5.2, RP11-447E20.1, ISCA2P1, ODAPH, RP11-763B22.11, MFGE8, ADAM12, CDKN1A, RP11-448N11.2, IGKV1-13, ITGB1P1, SEPHS1P4, COL4A1, VTI1BP3, RP11-557F20.2, EDA2R, TAB3P1, TBX15, RP11-302K17.3, TNIP1, RP11-367J7.4, RP11-178H8.3, ODF4, NUFIP1P1, NXN,
HNRNPH3P1, RP11-300I6.5, TCEA1P3, NPM1P48, FADS3, OR2W3, TENM2, EI24P4, RP11-252C24.2, OR5K1, UBE2WP1, RPL21P42, ITGB3, EIF4A1P9, RP11-841C19.1, PDLIM4, RP11-1029M24.4, AC098824.6, CCND3P1, RP11-366L18.1, AC103563.5, PLPP4, RPL17P49, RP1-142F18.2, RP11-467J12.2,
C1QTNF1, RP11-40H20.5, RP11-60C6.8, PFKFB4, RP1-3E10.2, LRRC63, RP1-90J20.14, ZNF319, TRBV7-3, FIBCD1, SLC12A4, RP11-793I11.1, CCDC9B, RP11-191A15.2, PDCD1LG2, RP11-417L14.1, ASS1P10, SSC4D, EPHB2, HNRNPA3P4, NPM1P2, CHD5, RP11-109P14.2, RP11-344N17.6, CTD-2325K12.1,
CTD-2210A23.1, ELOCP20, IGKV2-4, IPPKP1, FHL2, AC097463.1, RP11-719L21.1, PA2G4P1, HMGN2P40, ILDR2, COX6CP6, AC006987.5, PIK3CD, CYP2A7P1, PPME1, C6orf58, RP11-342F21.1, CTD-2049O17.1, L1CAM, RP5-945F2.1, FN1, CALM1P1, RP11-571I18.2, DNAJC8P1, ALPK2,
CTD-2501O3.2, DNAJA1P5, SMPD4P2, FHOD3, SHOX2, MTCO3P1, ACTBL2, AC006026.9, TNFAIP1, RP11-155G15.3, AP000361.2, RPS27P26, POLH, GMFBP1, AC092570.3, GCNT1P5, RP1-22N22.1, GPR37, FTMT, RP11-82H13.2, SIRPA, IL27, EIF2S3B, PRSS23, RP11-815I9.5,
PTPRJ, RP11-420H19.2, GAPDHP37, HNRNPA1P23, CLEC4D, SNRPEP7, OR7E140P, RASGRF2, EEF1A1P24, RP13-313G19.2, RP11-616L12.4, SNX6P1, RP1-128O3.6, RP11-310A13.2, RP11-18B16.1, CTA-242H14.1, HNRNPUP1, NF1P10, SUMO1P1, COL8A1, RP11-423F24.3, AC004899.3, RP11-589C21.1, RP4-654C18.1, AC010132.11,
SETP2, GAPDHP75, RP11-58A17.2, CYP2A7, DLG1, SAPCD2P4, RP11-1H15.1, ENSAP1, DNAJA1P3, RP11-44N17.1, EDN2, GVINP2, RP11-293I14.2, RP11-3M1.3, TUBB2A, RP11-51L5.5, PAX4, RP11-42O15.2, VDAC1P5, ATP10A, PCDHGB5, RP11-365P13.6, RP1-97D16.1, PGAM1P1, KCND1
